Gene set: Longevity
Species: Homo sapiens
Database: Harmonizome dataset DisGeNET Gene-Phenotype Associations
Description: The length of time of an organism's life. (Experimental Factor Ontology, EFO_0004300)
Link: https://www.disgenet.org/browser/0/1/0/C0023980
Set type: phenotype
Association: gene-phenotype associations curated from genetic association studies
Measurement: genetic association by data aggregation from genome-wide association and other genetic association studies

Genes (44):
ABCC4, ADGRD1, AKR1B15, AKR1C3, APOE, CADM2, CARS1, CDH4, CEP89, CHLSN, COL5A1, CRYBG1, CYP51A1, ECHS1, EYA1, FAM13A, GABRB3, GPR78, IL6, KALRN, LRRFIP1, MAD1L1, MFRP, MTHFD1, NCAM2,
NRDE2, NRXN1, NTHL1, PMF1, PMF1-BGLAP, RIMBP2, RP1, SDAD1, SLC38A10, STK24, SVEP1, TBC1D22A, TGFA, TLK2, TOMM40, TRPM3, UVSSA, WRN, ZNF516
